Gene set: WP_17P13_3_YWHAE_COPY_NUMBER_VARIATION
Species: Homo sapiens
Database: MSigDB 2026.2.Hs, WikiPathways
Description: 17p13 3 YWHAE copy number variation
Exact source: WP5376

Members (21):
- DCTN6 (dynactin subunit 6)
- DCTN3 (dynactin subunit 3)
- PAFAH1B1 (platelet activating factor acetylhydrolase 1b regulatory subunit 1)
- DCTN1 (dynactin subunit 1)
- TH (tyrosine hydroxylase)
- YWHAQ (tyrosine 3-monooxygenase/tryptophan 5-monooxygenase activation protein theta)
- DDC (dopa decarboxylase)
- YWHAZ (tyrosine 3-monooxygenase/tryptophan 5-monooxygenase activation protein zeta)
- DCTN5 (dynactin subunit 5)
- DCTN2 (dynactin subunit 2)
- DCTN4 (dynactin subunit 4)
- DYNC1H1 (dynein cytoplasmic 1 heavy chain 1)
- YWHAH (tyrosine 3-monooxygenase/tryptophan 5-monooxygenase activation protein eta)
- YWHAE (tyrosine 3-monooxygenase/tryptophan 5-monooxygenase activation protein epsilon)
- DISC1 (DISC1 scaffold protein)
- YWHAB (tyrosine 3-monooxygenase/tryptophan 5-monooxygenase activation protein beta)
- NDEL1 (nudE neurodevelopment protein 1 like 1)
- CDK5 (cyclin dependent kinase 5)
- YWHAG (tyrosine 3-monooxygenase/tryptophan 5-monooxygenase activation protein gamma)
- DBH (dopamine beta-hydroxylase)
- PPP2CA (protein phosphatase 2 catalytic subunit alpha)
